microRNA set: Foxk1
Species: Mus musculus
Database: miEAA, miRTarBase mature

microRNAs (27):
mmu-miR-181a-5p, mmu-miR-3090-3p, mmu-miR-1b-5p, mmu-miR-693-3p, mmu-miR-466i-5p, mmu-miR-494-3p, mmu-miR-15a-5p, mmu-miR-125b-5p, mmu-miR-466k, mmu-miR-466d-5p, mmu-miR-351-5p, mmu-miR-541-5p, mmu-miR-5107-5p, mmu-miR-758-3p, mmu-miR-1955-5p, mmu-miR-466m-5p, mmu-miR-210-3p, mmu-miR-3089-5p, mmu-miR-3076-5p, mmu-miR-466j, mmu-miR-670-5p, mmu-miR-466q, mmu-miR-466n-5p, mmu-miR-466h-5p, mmu-miR-669m-5p,
mmu-miR-466l-5p, mmu-miR-125a-5p
